Organism: Xenopus tropicalis
Source: Alliance of Genome Resources disease annotations (part 2 of 2)
Evidence codes: IEA electronic annotation

Associated genes, continued:
- LOC101730710: implicated via orthology, IEA based on gst-10 (Cel)
- LOC101731336: marker via orthology, IEA based on PLAUR (Hsa)
- LOC101731406: marker via orthology, IEA based on PLAUR (Hsa)
- LOC101733255: implicated via orthology, IEA based on FAM120A (Hsa)
- LOC101733893: marker via orthology, IEA based on AKR1C1 (Hsa), AKR1C2 (Hsa)
- LOC101734099: implicated via orthology, IEA based on C3 (Rno)
- LOC101734132: implicated via orthology, IEA based on klf-3 (Cel)
- LOC101734278: implicated via orthology, IEA based on Lsd2 (Dme)
- LOC101735096 (integrin alpha-D): marker via orthology, IEA based on ITGAM (Hsa)
- LOC105946710: marker via orthology, IEA based on Ccl4 (Rno)
- LOC105946938: marker via orthology, IEA based on IL1B (Hsa), Il1b (Rno)
- LOC108644479: marker via orthology, IEA based on Crp (Rno)
- LOC108644500: marker via orthology, IEA based on Icam1 (Rno)
- LOC108646250: implicated via orthology, IEA based on C3 (Rno)
- LOC116406435: marker via orthology, IEA based on AKR1C1 (Hsa), AKR1C2 (Hsa)
- LOC116407803: marker via orthology, IEA based on ITGAM (Hsa)
- LOC116408900: implicated via orthology, IEA based on PGR (Hsa)
- LOC116409534: marker via orthology, IEA based on Inpp5e (Rno)
- LOC116409681: marker via orthology, IEA based on AKR1C1 (Hsa), AKR1C2 (Hsa)
- LOC116411652: marker via orthology, IEA based on Rarres2 (Rno)
- LOC116411653: marker via orthology, IEA based on Rarres2 (Rno)
- LOC116412419: marker via orthology, IEA based on PLAUR (Hsa)
- LOC394967: implicated via orthology, IEA based on Pnlip (Rno)
- LOC734139 (novel aldo-keto reductase family 1 c (akr1c) protein): marker via orthology, IEA based on AKR1C1 (Hsa), AKR1C2 (Hsa)
- lpin1: implicated via orthology, IEA based on lpin-1 (Cel)
- lpin2: implicated via orthology, IEA based on lpin-1 (Cel)
- lpin3: implicated via orthology, IEA based on lpin-1 (Cel)
- lpl: marker via orthology, IEA based on Lpl (Rno)
- mapk1: marker via orthology, IEA based on MAPK1 (Hsa)
- mapt: implicated via orthology, IEA based on Mapt (Rno)
- mbl2: implicated via orthology, IEA based on MBL2 (Hsa)
- mc3r: implicated via orthology, IEA based on MC3R (Hsa), Mc3r (Mmu); IEA based on MC3R (Hsa)
- mc4r: marker via orthology, IEA based on Mc4r (Rno) | implicated via orthology, IEA based on MC4R (Hsa), Mc4r (Mmu), Mc4r (Rno)
- mchr1.2: marker via orthology, IEA based on Mchr1 (Rno)
- med12: implicated via orthology, IEA based on kto (Dme)
- med13: implicated via orthology, IEA based on skd (Dme)
- med13l: implicated via orthology, IEA based on skd (Dme)
- mfn2: marker via orthology, IEA based on MFN2 (Hsa), Mfn2 (Rno)
- MGC108147 (MGC108147 protein): marker via orthology, IEA based on Crp (Rno)
- MGC75872 (uncharacterized protein MGC75872): implicated via orthology, IEA based on rab-7 (Cel)
- mhc1-uaa: marker via orthology, IEA based on AZGP1 (Hsa) | implicated via orthology, IEA based on HFE (Hsa)
- mhc1-uba1.2: implicated via orthology, IEA based on HFE (Hsa) | marker via orthology, IEA based on AZGP1 (Hsa)
- mhc1-uba12: marker via orthology, IEA based on AZGP1 (Hsa) | implicated via orthology, IEA based on HFE (Hsa)
- mhc1-uba13: marker via orthology, IEA based on AZGP1 (Hsa) | implicated via orthology, IEA based on HFE (Hsa)
- mhc1-uba13.2: implicated via orthology, IEA based on HFE (Hsa)
- mhc1-uba13.3: marker via orthology, IEA based on AZGP1 (Hsa) | implicated via orthology, IEA based on HFE (Hsa)
- mhc1-uba13.4: marker via orthology, IEA based on AZGP1 (Hsa) | implicated via orthology, IEA based on HFE (Hsa)
- mhc1-uba14: implicated via orthology, IEA based on HFE (Hsa)
- mhc1-uba15: implicated via orthology, IEA based on HFE (Hsa)
- mhc1-uba16: implicated via orthology, IEA based on HFE (Hsa) | marker via orthology, IEA based on AZGP1 (Hsa)
- mhc1-uba16.2: implicated via orthology, IEA based on HFE (Hsa) | marker via orthology, IEA based on AZGP1 (Hsa)
- mhc1-uba16.3: marker via orthology, IEA based on AZGP1 (Hsa) | implicated via orthology, IEA based on HFE (Hsa)
- mhc1-uba2.2: implicated via orthology, IEA based on HFE (Hsa) | marker via orthology, IEA based on AZGP1 (Hsa)
- mhc1-uba4: implicated via orthology, IEA based on HFE (Hsa) | marker via orthology, IEA based on AZGP1 (Hsa)
- mhc1-uba5: implicated via orthology, IEA based on HFE (Hsa) | marker via orthology, IEA based on AZGP1 (Hsa)
- mhc1-uba6: implicated via orthology, IEA based on HFE (Hsa) | marker via orthology, IEA based on AZGP1 (Hsa)
- mhc1-uba7.2: implicated via orthology, IEA based on HFE (Hsa)
- mhc1-uba7.3: implicated via orthology, IEA based on HFE (Hsa)
- mhc1-uba7.4: implicated via orthology, IEA based on HFE (Hsa)
- mhc1-uba7.5: implicated via orthology, IEA based on HFE (Hsa)
- mhc1-uba7.6: implicated via orthology, IEA based on HFE (Hsa) | marker via orthology, IEA based on AZGP1 (Hsa)
- mhc1-uca: marker via orthology, IEA based on AZGP1 (Hsa) | implicated via orthology, IEA based on HFE (Hsa)
- mhc1-uda: implicated via orthology, IEA based on HFE (Hsa) | marker via orthology, IEA based on AZGP1 (Hsa)
- mif (macrophage migration inhibitory factor): marker via orthology, IEA based on MIF (Hsa)
- mkks (MKKS centrosomal shuttling protein): implicated via orthology, IEA based on MKKS (Hsa), Mkks (Mmu)
- mlxipl (MLX interacting protein like): marker via orthology, IEA based on MLXIPL (Hsa)
- mmp9.2: marker via orthology, IEA based on MMP9 (Hsa)
- mr1l: implicated via orthology, IEA based on HFE (Hsa)
- mtor: marker via orthology, IEA based on Mtor (Rno)
- mttp: implicated via orthology, IEA based on MTTP (Hsa)
- myc: marker via orthology, IEA based on Myc (Rno)
- myod1: marker via orthology, IEA based on Myod1 (Rno)
- myog: marker via orthology, IEA based on Myog (Rno)
- nampt: marker via orthology, IEA based on NAMPT (Hsa)
- ncf2 (neutrophil cytosolic factor 2): marker via orthology, IEA based on Ncf2 (Rno)
- ncoa1: implicated via orthology, IEA based on Ncoa1 (Mmu)
- ncoa3: implicated via orthology, IEA based on NCOA3 (Hsa)
- ndufb6: marker via orthology, IEA based on Ndufb6 (Rno)
- neil1: implicated via orthology, IEA based on Neil1 (Mmu)
- neurod1: marker via orthology, IEA based on NEUROD1 (Hsa)
- nfe2l2: marker via orthology, IEA based on NFE2L2 (Hsa)
- nkx6-1: implicated via orthology, IEA based on HGTX (Dme)
- nkx6-2: implicated via orthology, IEA based on HGTX (Dme)
- nmb: implicated via orthology, IEA based on NMB (Hsa) | marker via orthology, IEA based on Nmb (Rno)
- nmu: implicated via orthology, IEA based on Nmu (Rno); IEA based on NMU (Hsa)
- nmur1: implicated via orthology, IEA based on PK1-R (Dme)
- nmur2: implicated via orthology, IEA based on PK1-R (Dme)
- nnt: marker via orthology, IEA based on Nnt (Rno)
- nos1: marker via orthology, IEA based on Nos1 (Rno)
- nos2: marker via orthology, IEA based on NOS2 (Hsa)
- nos3: marker via orthology, IEA based on Nos3 (Rno)
- notch1: implicated via orthology, IEA based on glp-1 (Cel)
- notch2: implicated via orthology, IEA based on glp-1 (Cel)
- notch3: implicated via orthology, IEA based on glp-1 (Cel)
- nox4: marker via orthology, IEA based on Nox4 (Rno)
- nppa: marker via orthology, IEA based on NPPA (Hsa)
- npy: marker via orthology, IEA based on Npy (Rno)
- npy2r: implicated via orthology, IEA based on NPY2R (Hsa)
- npy5r: implicated via orthology, IEA based on NPY5R (Hsa) | marker via orthology, IEA based on Npy5r (Rno)
- nr0b2: implicated via orthology, IEA based on NR0B2 (Hsa)
- nr1h2: implicated via orthology, IEA based on NR1H2 (Hsa) | marker via orthology, IEA based on Nr1h2 (Rno)
- nr1h4: marker via orthology, IEA based on Nr1h4 (Rno)
- nr3c1: implicated via orthology, IEA based on NR3C1 (Hsa), Nr3c1 (Rno)
- nr3c2: marker via orthology, IEA based on Nr3c2 (Rno)
- nrf1: marker via orthology, IEA based on Nrf1 (Rno)
- nt5c2: implicated via orthology, IEA based on ntfc-1 (Cel)
- nt5dc4: implicated via orthology, IEA based on ntfc-1 (Cel)
- ntrk2: implicated via orthology, IEA based on NTRK2 (Hsa)
- nts: implicated via orthology, IEA based on NTS (Hsa)
- nucb2 (nucleobindin 2): marker via orthology, IEA based on Nucb2 (Rno)
- olfm4: implicated via orthology, IEA based on OLFM4 (Hsa)
- oprm1: marker via orthology, IEA based on Oprm1 (Rno) | implicated via orthology, IEA based on OPRM1 (Hsa), Oprm1 (Rno)
- otc (ornithine transcarbamylase): marker via orthology, IEA based on Otc (Rno)
- oxct1 (3-oxoacid CoA-transferase 1): marker via orthology, IEA based on Oxct1 (Rno)
- pcsk1 (proprotein convertase subtilisin/kexin type 1): implicated via orthology, IEA based on PCSK1 (Hsa), Pcsk1 (Mmu)
- pde3a: marker via orthology, IEA based on Pde3a (Rno)
- pdp1: implicated via orthology, IEA based on PDP1 (Hsa)
- pdx1: marker via orthology, IEA based on PDX1 (Hsa)
- pgr: implicated via orthology, IEA based on PGR (Hsa)
- pik3r1: marker via orthology, IEA based on Pik3r1 (Rno)
- plat: marker via orthology, IEA based on PLAT (Hsa)
- plcb1: implicated via orthology, IEA based on Plc21C (Dme)
- plcb2 (phospholipase C beta 2): implicated via orthology, IEA based on Plc21C (Dme)
- plcb3: implicated via orthology, IEA based on Plc21C (Dme)
- plin1: implicated via orthology, IEA based on PLIN1 (Hsa); IEA based on Lsd2 (Dme)
- plin2: implicated via orthology, IEA based on Lsd1 (Dme), Lsd2 (Dme)
- plin3: implicated via orthology, IEA based on Lsd2 (Dme)
- plscr3: implicated via orthology, IEA based on Plscr3 (Mmu)
- plxnb1: implicated via orthology, IEA based on PlexB (Dme)
- plxnb2: implicated via orthology, IEA based on PlexB (Dme)
- plxnb3 (plexin B3): implicated via orthology, IEA based on PlexB (Dme)
- plxnd1: implicated via orthology, IEA based on PlexB (Dme)
- pmch: marker via orthology, IEA based on Pmch (Rno)
- pnlip: implicated via orthology, IEA based on Pnlip (Rno)
- pnliprp1: implicated via orthology, IEA based on Pnlip (Rno)
- pnliprp2: implicated via orthology, IEA based on Pnlip (Rno)
- pnliprp3: implicated via orthology, IEA based on Pnlip (Rno)
- pnpla1: implicated via orthology, IEA based on bmm (Dme)
- pnpla2: implicated via orthology, IEA based on bmm (Dme)
- pnpla3 (patatin like phospholipase domain containing 3): marker via orthology, IEA based on Pnpla3 (Rno) | implicated via orthology, IEA based on bmm (Dme)
- polr1d.2: implicated via orthology, IEA based on rpac-19 (Cel)
- pomc (proopiomelanocortin): implicated via orthology, IEA based on POMC (Hsa), Pomc (Mmu), Pomc (Rno) | marker via orthology, IEA based on Pomc (Rno)
- pon2: marker via orthology, IEA based on Pon2 (Rno)
- ppara: marker via orthology, IEA based on Ppara (Rno)
- pparg: implicated via orthology, IEA based on PPARG (Hsa) | marker via orthology, IEA based on Pparg (Rno)
- ppargc1a: marker via orthology, IEA based on Ppargc1a (Rno)
- ppargc1b: implicated via orthology, IEA based on PPARGC1B (Hsa)
- prkaa1: implicated via orthology, IEA based on AMPKα (Dme)
- prkaa2: implicated via orthology, IEA based on AMPKα (Dme)
- prkcb: marker via orthology, IEA based on Prkcb (Rno)
- prkcd: marker via orthology, IEA based on Prkcd (Rno)
- prkci: implicated via orthology, IEA based on Prkci (Mmu)
- prkg1 (protein kinase cGMP-dependent 1): marker via orthology, IEA based on Prkg1 (Rno)
- prl: marker via orthology, IEA based on PRL (Hsa)
- prl.2: marker via orthology, IEA based on PRL (Hsa)
- prlh2: implicated via orthology, IEA based on Prlh (Mmu), Prlh (Rno)
- prlhr: implicated via orthology, IEA based on Prlhr (Rno)
- prox1: implicated via orthology, IEA based on Prox1 (Mmu)
- psmc3: implicated via orthology, IEA based on rpt-5 (Cel)
- ptgds: marker via orthology, IEA based on LCN2 (Hsa), Lcn2 (Rno)
- ptprf (protein tyrosine phosphatase receptor type F): marker via orthology, IEA based on PTPRF (Hsa), Ptprf (Rno)
- rab7a: implicated via orthology, IEA based on rab-7 (Cel)
- rb1: marker via orthology, IEA based on RB1 (Hsa)
- rbp4: marker via orthology, IEA based on RBP4 (Hsa), Rbp4 (Rno); IEA based on RBP4 (Hsa)
- rela: marker via orthology, IEA based on RELA (Hsa)
- ren: marker via orthology, IEA based on REN (Hsa)
- retn.3: implicated via orthology, IEA based on RETN (Hsa)
- rhoa.2: marker via orthology, IEA based on Rhoa (Rno)
- rhoc (ras homolog family member C): marker via orthology, IEA based on Rhoa (Rno)
- rps6kb1 (ribosomal protein S6 kinase B1): marker via orthology, IEA based on Rps6kb1 (Rno)
- rspo1 (R-spondin 1): marker via orthology, IEA based on Rspo1 (Rno)
- scnn1a: marker via orthology, IEA based on Scnn1a (Rno)
- scnn1g: marker via orthology, IEA based on Scnn1g (Rno)
- scp2: implicated via orthology, IEA based on daf-22 (Cel)
- sdc1: marker via orthology, IEA based on Sdc1 (Rno)
- sdc3: implicated via orthology, IEA based on SDC3 (Hsa)
- sdk2: implicated via orthology, IEA based on sdk (Dme)
- sec16a: implicated via orthology, IEA based on Sec16 (Dme)
- sec16b (SEC16 homolog B, endoplasmic reticulum export factor): implicated via orthology, IEA based on Sec16 (Dme)
- sell: marker via orthology, IEA based on SELP (Hsa)
- selp: marker via orthology, IEA based on SELP (Hsa)
- serpinf1: implicated via orthology, IEA based on SERPINF1 (Hsa) | marker via orthology, IEA based on Serpinf1 (Rno)
- sftpa: marker via orthology, IEA based on Sftpa1 (Rno)
- sftpa1: marker via orthology, IEA based on Sftpa1 (Rno)
- sftpb: marker via orthology, IEA based on Sftpb (Rno)
- sgpl1: implicated via orthology, IEA based on Sply (Dme)
- sim1 (SIM bHLH transcription factor 1): implicated via orthology, IEA based on SIM1 (Hsa), Sim1 (Mmu)
- sirt1: marker via orthology, IEA based on Sirt1 (Rno)
- sirt3: marker via orthology, IEA based on Sirt3 (Rno)
- sirt6: marker via orthology, IEA based on Sirt6 (Rno)
- slc10a1: marker via orthology, IEA based on Slc10a1 (Rno)
- slc15a1: implicated via orthology, IEA based on pept-1 (Cel)
- slc15a2: implicated via orthology, IEA based on pept-1 (Cel)
- slc27a4: marker via orthology, IEA based on SLC27A4 (Hsa)
- slc2a1: implicated via orthology, IEA based on SLC2A1 (Hsa)
- slc6a14: implicated via orthology, IEA based on SLC6A14 (Hsa)
- slc6a14.2: implicated via orthology, IEA based on SLC6A14 (Hsa)
- slc6a3: implicated via orthology, IEA based on SLC6A3 (Hsa)
- slc9a3: marker via orthology, IEA based on Slc9a3 (Rno)
- snap25: implicated via orthology, IEA based on Snap25 (Mmu)
- sncaip: implicated via orthology, IEA based on SNCAIP (Hsa)
- socs1: marker via orthology, IEA based on Socs1 (Rno)
- socs3: marker via orthology, IEA based on SOCS3 (Hsa), Socs3 (Rno) | implicated via orthology, IEA based on SOCS3 (Hsa)
- sorbs1: implicated via orthology, IEA based on SORBS1 (Hsa)
- sphk1: implicated via orthology, IEA based on Sk2 (Dme)
- sphk2: implicated via orthology, IEA based on Sk2 (Dme)
- srd5a1: marker via orthology, IEA based on Srd5a1 (Rno)
- srebf1: marker via orthology, IEA based on Srebf1 (Rno)
- srebf2: marker via orthology, IEA based on Srebf2 (Rno)
- stat1: implicated via orthology, IEA based on Stat4 (Rno)
- stat3: implicated via orthology, IEA based on STAT3 (Hsa), Stat3 (Rno)
- stat3.2: implicated via orthology, IEA based on STAT3 (Hsa), Stat3 (Rno)
- stim1: implicated via orthology, IEA based on Stim (Dme)
- stim2: implicated via orthology, IEA based on Stim (Dme)
- stk11: marker via orthology, IEA based on Stk11 (Rno)
- stk3 (serine/threonine kinase 3): implicated via orthology, IEA based on hpo (Dme)
- stk4: implicated via orthology, IEA based on hpo (Dme)
- tbc1d5: implicated via orthology, IEA based on rbg-3 (Cel)
- tcf12: implicated via orthology, IEA based on hlh-2 (Cel)
- tcf3 (transcription factor 3): implicated via orthology, IEA based on hlh-2 (Cel)
- tcf4: implicated via orthology, IEA based on hlh-2 (Cel)
- tcf7: implicated via orthology, IEA based on pop-1 (Cel)
- tcf7l1: implicated via orthology, IEA based on pop-1 (Cel)
- tcf7l2: implicated via orthology, IEA based on pop-1 (Cel)
- tf: marker via orthology, IEA based on Tf (Rno)
- tfam: marker via orthology, IEA based on TFAM (Hsa), Tfam (Rno)
- tgfb1: marker via orthology, IEA based on TGFB1 (Hsa), Tgfb1 (Rno); IEA based on TGFB1 (Hsa)
- th: implicated via orthology, IEA based on TH (Hsa)
- thada: implicated via orthology, IEA based on THADA (Dme)
- thbd: marker via orthology, IEA based on THBD (Hsa)
- thbs1: marker via orthology, IEA based on THBS1 (Hsa)
- timp1: marker via orthology, IEA based on TIMP1 (Hsa)
- tmem18: implicated via orthology, IEA based on Tmem18 (Dme); IEA based on TMEM18 (Hsa) | marker via orthology, IEA based on Tmem18 (Rno)
- tnf: marker via orthology, IEA based on TNF (Hsa)
- tnfrsf1a (TNF receptor superfamily member 1A): marker via orthology, IEA based on TNFRSF1A (Hsa)
- tsc1: implicated via orthology, IEA based on Tsc1 (Rno)
- tub: implicated via orthology, IEA based on TUB (Hsa), Tub (Mmu), tub-1 (Cel)
- tulp1: implicated via orthology, IEA based on tub-1 (Cel)
- tulp2: implicated via orthology, IEA based on tub-1 (Cel)
- tulp3 (TUB like protein 3): implicated via orthology, IEA based on tub-1 (Cel)
- tyk2: implicated via orthology, IEA based on Tyk2 (Mmu)
- ucp1: implicated via orthology, IEA based on UCP1 (Hsa)
- ucp2: implicated via orthology, IEA based on UCP2 (Hsa)
- ucp3 (uncoupling protein 3 (mitochondrial, proton carrier)): implicated via orthology, IEA based on UCP3 (Hsa)
- vhl: marker via orthology, IEA based on VHL (Hsa)
- vwf: marker via orthology, IEA based on VWF (Hsa), Vwf (Rno)
- wars2 (tryptophanyl tRNA synthetase 2, mitochondrial): implicated via orthology, IEA based on prx-10 (Cel)
- wdtc1: implicated via orthology, IEA based on adp (Dme), adpr-1 (Cel)
- wnt1: implicated via orthology, IEA based on wg (Dme)
- wnt10b: implicated via orthology, IEA based on WNT10B (Hsa)
- XB5728872: marker via orthology, IEA based on Cst3 (Rno)
- XB5810166: marker via orthology, IEA based on Crp (Rno)
- XB5857568: marker via orthology, IEA based on APOA1 (Hsa)
- XB5886928: marker via orthology, IEA based on Crp (Rno)
- XB5895996: marker via orthology, IEA based on AKR1C1 (Hsa)
- XB982628: implicated via orthology, IEA based on Prlhr (Rno)
- XB990108: marker via orthology, IEA based on CST3 (Hsa), Cst3 (Rno)
- xdh: marker via orthology, IEA based on Xdh (Rno)
- zfhx2 (zinc finger homeobox 2): implicated via orthology, IEA based on zfh-2 (Cel)
- zfhx3 (zinc finger homeobox 3): implicated via orthology, IEA based on zfh-2 (Cel)
- zfhx4: implicated via orthology, IEA based on zfh-2 (Cel)

Further genes annotated to more specific terms (34):
- acsm3 (acyl-CoA synthetase medium chain family member 3)
- acss2 (acyl-CoA synthetase short chain family member 2, gene 1)
- aqp7 (aquaporin 7)
- atp2a2 (ATPase, Ca++ transporting, cardiac muscle, slow twitch 2)
- bax (BCL2-associated X protein)
- cck (cholecystokinin)
- cela2a (chymotrypsin like elastase 2A)
- cep19 (centrosomal protein 19kDa)
- ctf1 (cardiotrophin 1)
- ctnnbl1 (catenin beta like 1)
- cyfip1 (cytoplasmic FMR1 interacting protein 1)
- cyp7a1 (cytochrome P450 family 7 subfamily A member 1)
- ddx17 (DEAD-box helicase 17)
- ddx5 (DEAD-box helicase 5)
- dyrk1a.2 (dual-specificity tyrosine-(Y)-phosphorylation regulated kinase 1A, gene 2)
- eif2s3 (eukaryotic translation initiation factor 2 subunit gamma)
- fas (Fas cell surface death receptor)
- frat2 (FRAT regulator of Wnt signaling pathway 2)
- hdac8 (histone deacetylase 8)
- hmgcr (3-hydroxy-3-methylglutaryl-CoA reductase)
- las1l (LAS1-like, ribosome biogenesis factor)
- LOC100498609 (chymotrypsin-like elastase family member 2A)
- LOC101734343 (chymotrypsin-like elastase family member 2A)
- LOC116412071 (chymotrypsin-like elastase family member 2A)
- nsmce3 (NSE3 homolog, SMC5-SMC6 complex component)
- phf6 (PHD finger protein 6)
- scarb1 (scavenger receptor class B member 1)
- snrpb (small nuclear ribonucleoprotein polypeptides B and B1)
- tp53inp1 (tumor protein p53 inducible nuclear protein 1)
- trip12 (thyroid hormone receptor interactor 12)
- vldlr (very low density lipoprotein receptor)
- vps13a (vacuolar protein sorting 13 homolog A)
- vps13b (vacuolar protein sorting 13 homolog B)
- vps13c (vacuolar protein sorting 13 homolog C)

Disease: obesity
An overnutrition that is characterized by excess body fat, traditionally defined as an elevated ratio of weight to height (specifically 30 kilograms per meter squared), has material basis in a multifactorial etiology related to excess nutrition intake, decreased caloric utilization, and genetic susceptibility, and possibly medications and certain disorders of metabolism, endocrine function, and mental illness.
Identifier: DOID:9970
Synonyms: obesity disorder
Parent terms: is a overnutrition; is a Overweight
Child terms with annotated genes: Borjeson-Forssman-Lehmann syndrome (1); early-onset obesity, adrenal insufficiency, and red hair (1); MEHMO syndrome (1); Wilson-Turner syndrome (2); Clark-Baraitser syndrome (1); Cohen syndrome (3); proprotein convertase 1/3 deficiency (1); morbid obesity (24); Prader-Willi syndrome (7); Abdominal Obesity (26)
